Organism: Rattus norvegicus
Source: Gene Ontology annotations
Aspect: cellular component
Evidence codes: IBA biological aspect of ancestor; IDA direct assay; IEA electronic annotation; ISO sequence orthology; TAS traceable author statement

Genes annotated directly (3):
- Acacb (acetyl-CoA carboxylase beta): part of, IDA PMID:31709908
- Hadha (hydroxyacyl-CoA dehydrogenase trifunctional multienzyme complex subunit alpha): part of, IDA PMID:1730633; TAS PMID:8253773; IEA; IBA; 1 more
- Hadhb (hydroxyacyl-CoA dehydrogenase trifunctional multienzyme complex subunit beta): part of, IDA PMID:1730633; IBA; IEA; ISO

GO term: mitochondrial fatty acid beta-oxidation multienzyme complex
A multienzyme complex possessing three activities in two subunits (alpha and beta) that catalyzes three steps of the fatty acid beta-oxidation cycle within the mitochondrial matrix. The alpha subunit comprises the enoyl-CoA hydratase (ECH) and 3-hydroxyacyl-CoA dehydrogenase (HACD) activities, and the beta subunit contains the acetyl-CoA C-acyltransferase (KACT)/thiolase activity.
Identifier: GO:0016507
Parent terms: is a fatty acid beta-oxidation multienzyme complex; is a mitochondrial protein-containing complex; part of mitochondrial matrix
